Organism: Homo sapiens
Source: Probes & Drugs

Targets (8):
- ALDH1A1 (aldehyde dehydrogenase 1 family member A1): biochemical pActivity 5.0
- FBXO3 (F-box protein 3): biochemical pActivity 5.55
- KMT2A (lysine methyltransferase 2A): biochemical pActivity 5.25
- L3MBTL1 (L3MBTL histone methyl-lysine binding protein 1): biochemical pActivity 5.45
- MAPT (microtubule associated protein tau): biochemical pActivity 4.92
- MEN1 (menin 1): biochemical pActivity 5.25
- RORC (RAR related orphan receptor C): biochemical pActivity 4.5
- TGR: biochemical pActivity 4.4

Compound: PD228562
